photoreceptor cell morphogenesis
Sus scrofa, Gene Ontology annotations

The process in which the structures of a photoreceptor cell are generated and organized. This process occurs while the initially relatively unspecialized cell is acquiring the specialized features of a photoreceptor cell, a sensory cell that reacts to the presence of light. An example of this is found in Drosophila melanogaster.

Identifier: GO:0008594
Parent terms: is a cell morphogenesis involved in neuron differentiation; part of photoreceptor cell development
Aspect: biological process
Evidence codes: IBA biological aspect of ancestor; IEA electronic annotation

Genes annotated directly (2):
- CDHR1 (cadherin related family member 1): involved in, IEA
- CFAP418 (cilia and flagella associated protein 418): involved in, IBA
